# VUM4 interneuron

Organism: Drosophila melanogaster
Source: FlyBase phenotype annotations (phenotypic class, or the anatomical structure affected)

Most anterior of the three ventral unpaired median interneurons in each neuromere of the embryonic/larval ventral nerve cord midline (Wheeler et al., 2008). It develops from the anterior (MP4) VUM precursor (Wheeler et al., 2008).

Genes whose perturbation gives this phenotype (5):
- lola (longitudinals lacking): lola<5D2> PMID:8050351; lola<2B13> PMID:8050351
- rho (rhomboid): rho<PΔ38> PMID:8068547
- S (Star): S<1> PMID:8068547
- sim (single-minded): sim<5> PMID:8068547
- sli (slit): sli<2> PMID:8068547

Identifier: FBbt:00001596
Synonyms: iVUM4; VUM interneuron 1; VUM4 neuron
Parent terms: is a larval VUM interneuron
